Organism: Mus musculus
Source: miEAA, miRTarBase mature

microRNAs (1):
mmu-miR-34b-5p

microRNA set: Rab15
